Organism: Homo sapiens
Source: GTRD 20.06 (part 10 of 11)
Method: at least one ChIP-seq meta-cluster of the factor in the promoter, -1000 to +100 bp from the transcription start site

Bound genes, continued:
RN7SL555P RN7SL561P RN7SL566P RN7SL575P RN7SL587P RN7SL592P RN7SL600P RN7SL605P RN7SL614P RN7SL615P RN7SL621P RN7SL624P RN7SL630P RN7SL633P RN7SL634P RN7SL635P RN7SL63P RN7SL646P RN7SL649P RN7SL653P RN7SL657P RN7SL663P RN7SL665P RN7SL66P RN7SL670P
RN7SL672P RN7SL679P RN7SL683P RN7SL684P RN7SL685P RN7SL688P RN7SL68P RN7SL692P RN7SL693P RN7SL698P RN7SL704P RN7SL705P RN7SL713P RN7SL719P RN7SL726P RN7SL732P RN7SL733P RN7SL736P RN7SL741P RN7SL744P RN7SL749P RN7SL75P RN7SL760P RN7SL762P RN7SL764P
RN7SL769P RN7SL76P RN7SL774P RN7SL775P RN7SL784P RN7SL789P RN7SL793P RN7SL798P RN7SL811P RN7SL813P RN7SL81P RN7SL82P RN7SL832P RN7SL838P RN7SL842P RN7SL850P RN7SL851P RN7SL88P RNA5-8SP4 RNA5-8SP5 RNA5S11 RNA5S12 RNA5S13 RNA5S17 RNA5S6
RNA5S9 RNA5SP115 RNA5SP122 RNA5SP124 RNA5SP132 RNA5SP136 RNA5SP137 RNA5SP140 RNA5SP146 RNA5SP152 RNA5SP155 RNA5SP158 RNA5SP174 RNA5SP175 RNA5SP18 RNA5SP184 RNA5SP19 RNA5SP190 RNA5SP195 RNA5SP204 RNA5SP206 RNA5SP207 RNA5SP208 RNA5SP21 RNA5SP217
RNA5SP221 RNA5SP237 RNA5SP242 RNA5SP243 RNA5SP257 RNA5SP259 RNA5SP282 RNA5SP283 RNA5SP284 RNA5SP296 RNA5SP298 RNA5SP321 RNA5SP324 RNA5SP33 RNA5SP331 RNA5SP334 RNA5SP351 RNA5SP357 RNA5SP359 RNA5SP375 RNA5SP377 RNA5SP379 RNA5SP382 RNA5SP386 RNA5SP387
RNA5SP390 RNA5SP392 RNA5SP393 RNA5SP40 RNA5SP400 RNA5SP402 RNA5SP41 RNA5SP416 RNA5SP417 RNA5SP418 RNA5SP420 RNA5SP421 RNA5SP422 RNA5SP423 RNA5SP425 RNA5SP429 RNA5SP432 RNA5SP434 RNA5SP440 RNA5SP442 RNA5SP447 RNA5SP448 RNA5SP450 RNA5SP453 RNA5SP456
RNA5SP463 RNA5SP471 RNA5SP478 RNA5SP481 RNA5SP488 RNA5SP492 RNA5SP493 RNA5SP504 RNA5SP506 RNA5SP519 RNA5SP528 RNA5SP530 RNA5SP532 RNA5SP60 RNA5SP74 RNA5SP77 RNA5SP84 RNA5SP85 RNA5SP88 RNA5SP89 RNA5SP90 RNA5SP97 RNASE1 RNASE10 RNASE11
RNASE13 RNASE2 RNASE3 RNASE4 RNASE6 RNASE7 RNASEH1 RNASEH1-DT RNASEH2A RNASEH2B RNASEH2C RNASEK RNASEK-C17orf49 RNASEL RNASET2 RND1 RND2 RND3 RNF10 RNF103 RNF103-CHMP3 RNF11 RNF111 RNF112 RNF113A
RNF114 RNF115 RNF121 RNF122 RNF123 RNF125 RNF126 RNF126P1 RNF128 RNF13 RNF130 RNF135 RNF138 RNF139 RNF139-DT RNF14 RNF141 RNF144A RNF144B RNF145 RNF146 RNF149 RNF14P2 RNF14P3 RNF150
RNF151 RNF152 RNF157 RNF157-AS1 RNF166 RNF167 RNF168 RNF169 RNF17 RNF170 RNF175 RNF180 RNF181 RNF182 RNF183 RNF185 RNF186 RNF187 RNF19A RNF19B RNF2 RNF20 RNF207 RNF208 RNF212
RNF212B RNF213 RNF213-AS1 RNF214 RNF215 RNF216 RNF216-IT1 RNF216P1 RNF217 RNF217-AS1 RNF220 RNF222 RNF223 RNF224 RNF225 RNF227 RNF24 RNF25 RNF26 RNF31 RNF32 RNF32-DT RNF34 RNF38 RNF39
RNF4 RNF40 RNF41 RNF43 RNF44 RNF5 RNF6 RNF7 RNF8 RNFT1 RNFT1-DT RNFT2 RNGTT RNH1 RNLS RNMT RNPC3 RNPC3-DT RNPEP RNPEPL1 RNPS1 RNU1-1 RNU1-103P RNU1-108P RNU1-114P
RNU1-125P RNU1-129P RNU1-132P RNU1-134P RNU1-136P RNU1-148P RNU1-151P RNU1-155P RNU1-19P RNU1-2 RNU1-22P RNU1-38P RNU1-55P RNU1-58P RNU1-5P RNU1-62P RNU1-64P RNU1-91P RNU11 RNU12 RNU2-17P RNU2-2 RNU2-25P RNU2-27P RNU2-32P
RNU2-37P RNU2-46P RNU2-4P RNU2-51P RNU2-60P RNU2-63P RNU2-65P RNU2-6P RNU4-1 RNU4-13P RNU4-17P RNU4-2 RNU4-32P RNU4-35P RNU4-39P RNU4-40P RNU4-41P RNU4-42P RNU4-47P RNU4-50P RNU4-53P RNU4-59P RNU4-62P RNU4-68P RNU4-82P
RNU4-83P RNU4-86P RNU4-87P RNU4-9P RNU4ATAC RNU4ATAC11P RNU4ATAC5P RNU5A-1 RNU5A-8P RNU5B-1 RNU5D-1 RNU5E-1 RNU5E-4P RNU5E-6P RNU5E-9P RNU5F-1 RNU5F-2P RNU5F-7P RNU6-1 RNU6-1003P RNU6-1005P RNU6-1013P RNU6-1014P RNU6-1016P RNU6-1028P
RNU6-1029P RNU6-103P RNU6-1043P RNU6-1050P RNU6-1051P RNU6-1055P RNU6-1057P RNU6-1073P RNU6-1084P RNU6-1088P RNU6-1095P RNU6-1099P RNU6-10P RNU6-1105P RNU6-110P RNU6-1110P RNU6-1111P RNU6-1115P RNU6-112P RNU6-1137P RNU6-1138P RNU6-1148P RNU6-1149P RNU6-1152P RNU6-1158P
RNU6-1160P RNU6-1162P RNU6-1165P RNU6-1169P RNU6-116P RNU6-1176P RNU6-117P RNU6-1188P RNU6-118P RNU6-1198P RNU6-1201P RNU6-1205P RNU6-1206P RNU6-1209P RNU6-120P RNU6-1212P RNU6-1214P RNU6-1215P RNU6-1219P RNU6-1227P RNU6-1231P RNU6-1236P RNU6-1237P RNU6-1238P RNU6-1257P
RNU6-1262P RNU6-126P RNU6-1275P RNU6-1276P RNU6-1306P RNU6-1338P RNU6-135P RNU6-142P RNU6-151P RNU6-163P RNU6-169P RNU6-174P RNU6-176P RNU6-179P RNU6-180P RNU6-190P RNU6-194P RNU6-196P RNU6-2 RNU6-218P RNU6-220P RNU6-230P RNU6-237P RNU6-244P RNU6-249P
RNU6-24P RNU6-25P RNU6-283P RNU6-287P RNU6-298P RNU6-299P RNU6-312P RNU6-315P RNU6-322P RNU6-327P RNU6-32P RNU6-330P RNU6-341P RNU6-370P RNU6-375P RNU6-378P RNU6-403P RNU6-416P RNU6-425P RNU6-429P RNU6-430P RNU6-431P RNU6-433P RNU6-437P RNU6-442P
RNU6-450P RNU6-454P RNU6-45P RNU6-470P RNU6-476P RNU6-481P RNU6-494P RNU6-495P RNU6-500P RNU6-514P RNU6-517P RNU6-520P RNU6-522P RNU6-529P RNU6-535P RNU6-53P RNU6-540P RNU6-547P RNU6-553P RNU6-563P RNU6-567P RNU6-57P RNU6-593P RNU6-608P RNU6-611P
RNU6-612P RNU6-638P RNU6-640P RNU6-643P RNU6-653P RNU6-65P RNU6-661P RNU6-678P RNU6-696P RNU6-7 RNU6-711P RNU6-717P RNU6-724P RNU6-733P RNU6-752P RNU6-759P RNU6-765P RNU6-767P RNU6-780P RNU6-781P RNU6-789P RNU6-792P RNU6-793P RNU6-797P RNU6-8
RNU6-800P RNU6-807P RNU6-813P RNU6-821P RNU6-823P RNU6-824P RNU6-826P RNU6-82P RNU6-842P RNU6-849P RNU6-859P RNU6-875P RNU6-877P RNU6-878P RNU6-879P RNU6-87P RNU6-881P RNU6-891P RNU6-89P RNU6-9 RNU6-905P RNU6-914P RNU6-919P RNU6-921P RNU6-925P
RNU6-92P RNU6-939P RNU6-943P RNU6-947P RNU6-94P RNU6-951P RNU6-952P RNU6-960P RNU6-975P RNU6-990P RNU6-992P RNU6-993P RNU6-998P RNU6ATAC RNU6ATAC12P RNU6ATAC18P RNU6ATAC26P RNU6ATAC29P RNU6ATAC2P RNU6ATAC32P RNU6ATAC34P RNU6ATAC39P RNU6ATAC7P RNU6ATAC9P RNU7-1
RNU7-103P RNU7-10P RNU7-111P RNU7-11P RNU7-128P RNU7-141P RNU7-143P RNU7-151P RNU7-169P RNU7-181P RNU7-182P RNU7-183P RNU7-18P RNU7-195P RNU7-19P RNU7-200P RNU7-23P RNU7-27P RNU7-41P RNU7-49P RNU7-50P RNU7-55P RNU7-60P RNU7-70P RNU7-7P
RNU7-97P RNVU1-1 RNVU1-14 RNVU1-15 RNVU1-18 RNVU1-19 RNVU1-2 RNVU1-21 RNVU1-22 RNVU1-23 RNVU1-28 RNVU1-2A RNVU1-3 RNVU1-31 RNVU1-34 RNVU1-4 RNVU1-6 RNVU1-7 RNY1 RNY3 RNY3P11 RNY3P14 RNY4 RNY4P19 RNY4P25
RNY4P27 RNY4P29 RNY4P30 RNY4P7 RO60 ROBO1 ROBO2 ROBO3 ROBO4 ROCK1 ROCK1P1 ROCK2 ROGDI ROM1 ROMO1 ROPN1 ROPN1L ROR1 ROR1-AS1 ROR2 RORA RORA-AS1 RORB RORC ROS1
ROSSALIND RP1 RP1L1 RP2 RP9 RP9P RPA1 RPA2 RPA3 RPAIN RPAP1 RPAP2 RPAP3 RPE RPF1 RPF2 RPGR RPGRIP1 RPGRIP1L RPH3A RPH3AL RPH3AL-AS1 RPIA RPL10 RPL10A
RPL10AP13 RPL10AP2 RPL10AP4 RPL10AP6 RPL10AP7 RPL10L RPL10P12 RPL10P13 RPL10P15 RPL10P2 RPL10P5 RPL11 RPL11P4 RPL12 RPL12P23 RPL12P26 RPL12P46 RPL12P7 RPL13 RPL13A RPL13AP11 RPL13AP14 RPL13AP18 RPL13AP19 RPL13AP27
RPL13AP5 RPL13AP6 RPL13P RPL13P12 RPL13P5 RPL14 RPL15 RPL15P13 RPL15P16 RPL17 RPL17-C18orf32 RPL17P19 RPL17P30 RPL17P39 RPL17P4 RPL17P41 RPL17P48 RPL18 RPL18A RPL18AP11 RPL18AP3 RPL18AP5 RPL18P12 RPL18P13 RPL18P4
RPL19 RPL19P13 RPL19P14 RPL19P15 RPL19P6 RPL19P9 RPL21 RPL21P107 RPL21P122 RPL21P123 RPL21P126 RPL21P128 RPL21P129 RPL21P13 RPL21P2 RPL21P20 RPL21P21 RPL21P25 RPL21P28 RPL21P29 RPL21P45 RPL21P49 RPL21P5 RPL21P60 RPL21P64
RPL21P78 RPL21P84 RPL22 RPL22L1 RPL22P19 RPL22P20 RPL22P3 RPL23 RPL23A RPL23AP11 RPL23AP12 RPL23AP15 RPL23AP18 RPL23AP20 RPL23AP21 RPL23AP5 RPL23AP52 RPL23AP57 RPL23AP61 RPL23AP66 RPL23AP7 RPL23AP79 RPL23AP8 RPL23AP82 RPL23AP89
RPL24 RPL24P5 RPL26 RPL26L1 RPL26L1-AS1 RPL26P10 RPL26P11 RPL26P13 RPL26P26 RPL26P29 RPL26P5 RPL26P6 RPL27 RPL27A RPL27AP2 RPL27AP6 RPL27P12 RPL27P3 RPL27P4 RPL28 RPL29 RPL29P34 RPL3 RPL30 RPL30P12
RPL31 RPL31P2 RPL31P21 RPL31P49 RPL31P58 RPL31P7 RPL32 RPL32P22 RPL32P23 RPL32P27 RPL32P3 RPL34 RPL34-DT RPL34P13 RPL34P17 RPL34P21 RPL34P22 RPL34P23 RPL34P3 RPL34P35 RPL34P5 RPL34P6 RPL35 RPL35A RPL35AP
RPL35AP17 RPL35AP4 RPL35P1 RPL35P10 RPL35P5 RPL36 RPL36A RPL36A-HNRNPH2 RPL36AL RPL36AP52 RPL36P10 RPL36P11 RPL36P12 RPL36P19 RPL36P20 RPL36P6 RPL36P8 RPL37 RPL37A RPL37A-DT RPL37AP2 RPL37AP6 RPL37P9 RPL38 RPL39
RPL39L RPL3L RPL3P6 RPL4 RPL41 RPL5 RPL5P14 RPL5P2 RPL6 RPL6P2 RPL6P21 RPL6P4 RPL7 RPL7A RPL7AP12 RPL7AP32 RPL7AP47 RPL7AP77 RPL7AP8 RPL7L1 RPL7L1P21 RPL7P12 RPL7P16 RPL7P17 RPL7P18
RPL7P25 RPL7P3 RPL7P50 RPL7P51 RPL8 RPL8P4 RPL8P5 RPL9 RPL9P14 RPL9P16 RPL9P24 RPL9P25 RPL9P3 RPL9P30 RPLP0 RPLP0P10 RPLP0P2 RPLP1 RPLP1P13 RPLP1P9 RPLP2 RPLP2P4 RPN1 RPN2 RPP14
RPP21 RPP25 RPP25L RPP30 RPP38 RPP38-DT RPP40 RPPH1 RPRD1A RPRD1B RPRD2 RPRM RPRML RPS10 RPS10-NUDT3 RPS10P1 RPS10P10 RPS11 RPS11P4 RPS11P5 RPS12 RPS12P17 RPS12P31 RPS13 RPS13P1
RPS13P4 RPS13P8 RPS14 RPS15 RPS15A RPS15AP16 RPS15AP23 RPS15AP29 RPS15AP30 RPS15AP32 RPS15AP7 RPS15P1 RPS15P5 RPS15P7 RPS15P9 RPS16 RPS16P1 RPS16P6 RPS16P8 RPS17 RPS17P1 RPS18 RPS18P2 RPS18P5 RPS19
RPS19BP1 RPS2 RPS20 RPS20P17 RPS20P28 RPS20P29 RPS20P33 RPS20P6 RPS21 RPS21-DT RPS23 RPS24 RPS24P5 RPS25 RPS26 RPS26P22 RPS26P48 RPS27 RPS27A RPS27AP19 RPS27AP4 RPS27AP6 RPS27L RPS27P30 RPS28
RPS28P2 RPS28P5 RPS29 RPS29P10 RPS29P14 RPS29P20 RPS29P25 RPS2P1 RPS2P10 RPS2P11 RPS2P13 RPS2P16 RPS2P17 RPS2P18 RPS2P20 RPS2P21 RPS2P23 RPS2P24 RPS2P29 RPS2P3 RPS2P33 RPS2P34 RPS2P35 RPS2P36 RPS2P37
RPS2P4 RPS2P40 RPS2P46 RPS2P48 RPS2P5 RPS2P50 RPS2P51 RPS2P52 RPS2P53 RPS2P54 RPS2P55 RPS2P57 RPS2P6 RPS2P7 RPS2P8 RPS3 RPS3A RPS3AP18 RPS3AP20 RPS3AP28 RPS3AP38 RPS3AP9 RPS4X RPS4XP10 RPS4XP16
RPS4Y1P1 RPS5 RPS5P5 RPS6 RPS6KA1 RPS6KA2 RPS6KA3 RPS6KA4 RPS6KA5 RPS6KA6 RPS6KB1 RPS6KB2 RPS6KC1 RPS6KL1 RPS6P14 RPS6P17 RPS6P21 RPS6P25 RPS6P9 RPS7 RPS7P3 RPS7P4 RPS7P6 RPS8 RPS8P1
RPS8P4 RPS8P7 RPS8P8 RPS8P9 RPS9 RPSA RPSAP16 RPSAP17 RPSAP18 RPSAP31 RPSAP40 RPSAP46 RPSAP51 RPSAP52 RPSAP65 RPSAP7 RPSAP74 RPTOR RPUSD1 RPUSD2 RPUSD3 RPUSD4 RRAD RRAGA RRAGB
RRAGC RRAGC-DT RRAGD RRAS RRAS2 RRBP1 RREB1 RRM1 RRM2 RRM2B RRM2P2 RRN3 RRN3P1 RRP1 RRP12 RRP15 RRP1B RRP36 RRP7A RRP7BP RRP8 RRP9 RRS1 RRS1-DT RS1
RSAD1 RSAD2 RSBN1 RSBN1L RSF1 RSKR RSL1D1 RSL24D1 RSPH1 RSPH1-DT RSPH14 RSPH3 RSPH6A RSPO1 RSPO2 RSPO3 RSPO4 RSPRY1 RSRC1 RSRC2 RSRP1 RSU1 RTBDN RTBDN-AS1 RTCA
RTCB RTEL1 RTEL1-TNFRSF6B RTEL1P1 RTF1 RTF2 RTKN RTKN2 RTL10 RTL5 RTL6 RTL8A RTL8B RTL8C RTN1 RTN2 RTN3 RTN4 RTN4IP1 RTN4R RTN4RL1 RTN4RL1-AS1 RTN4RL2 RTP3 RTP4
RTP5 RTRAF RTTN RUBCN RUBCNL RUFY1 RUFY2 RUFY3 RUFY4 RUMY1 RUMY2 RUMY4 RUNDC1 RUNDC3A RUNDC3B RUNX1T1 RUNX2 RUNX3 RUSC1 RUSC1-AS1 RUSC2 RUSF1 RUSF1-DT RUVBL1 RUVBL1-AS1
RUVBL2 RWDD1 RWDD2A RWDD2B RWDD3 RWDD3-DT RWDD4 RXFP1 RXFP3 RXFP4 RXRA RXRB RXRG RXYLT1 RYK RYR1 RYR2 RYR3 RYR3-DT S100A1 S100A10 S100A11 S100A11P5 S100A12 S100A13
S100A14 S100A15A S100A16 S100A2 S100A3 S100A4 S100A5 S100A6 S100A7P1 S100A8 S100A9 S100B S100P S100PBP S100Z S1PR1 S1PR2 S1PR3 S1PR4 S1PR5 SAA1 SAA3P SAAL1 SAC3D1 SACK1A
SACK1A-AS1 SACK1B SACK1C SACK1D SACK1E SACK1F SACK1G SACK1H SACM1L SACS SAE1 SAFB SAFB2 SAG SAILR SALL1 SALL2 SALL3 SALL4 SALL4P1 SAMD10 SAMD11 SAMD12 SAMD13 SAMD14
SAMD15 SAMD3 SAMD4A SAMD4B SAMD5 SAMD8 SAMD9 SAMD9L SAMHD1 SAMM50 SAMM50P1 SAMMSON SAMSN1 SAMTOR SANBR SAP130 SAP18 SAP18P3 SAP25 SAP30 SAP30-DT SAP30BP SAP30BP-AS1 SAP30L SAP30L-AS1
SAPCD1 SAPCD2 SAPCD2P4 SAR1A SAR1B SARAF SARDH SARM1 SARNP SARS1 SARS2 SART1 SART3 SASH1 SASH3 SASS6 SAT1 SAT1-DT SAT2 SATB1 SATB2 SATB2-AS1 SAV1 SAXO1 SAXO2
SAXO3 SAXO4 SAXO5 SAXO6 SAYSD1 SBDS SBDSP1 SBF1 SBF1P1 SBF2 SBF2-AS1 SBK1 SBK2 SBK3 SBNO1 SBNO1-AS1 SBNO2 SBSPON SC5D SCAANT1 SCAF1 SCAF11 SCAF4 SCAF8 SCAI
SCAMP1 SCAMP1-AS1 SCAMP2 SCAMP3 SCAMP4 SCAMP5 SCAND1 SCAND3 SCAND3-AS1 SCAP SCAPER SCARA3 SCARA5 SCARB1 SCARB2 SCARF1 SCARF2 SCARNA11 SCARNA12 SCARNA13 SCARNA14 SCARNA16 SCARNA17 SCARNA18B SCARNA2
SCARNA20 SCARNA22 SCARNA4 SCARNA5 SCARNA6 SCARNA7 SCARNA9 SCART1 SCAT1 SCAT2 SCAT8 SCCPDH SCD SCD5 SCDAL SCFD1 SCFD2 SCG3 SCG5 SCGB1D2 SCGB1D4 SCGB2A1 SCGB2A2 SCGB2B2 SCGB3A1
SCGN SCHIP1 SCHLAP1 SCIMP SCIN SCIRT SCLT1 SCLY SCMH1 SCMH1-DT SCML1 SCML2 SCML4 SCN11A SCN1B SCN3A SCN3B SCN4A SCN4B SCN5A SCN7A SCN8A SCN9A SCNN1A SCNN1B
SCNN1D SCNN1G SCO1 SCO2 SCOC SCP2 SCPEP1 SCRIB SCRN1 SCRN2 SCRN3 SCRT1 SCRT2 SCT SCTR SCUBE1 SCUBE1-AS1 SCUBE1-AS2 SCUBE2 SCUBE3 SCX SCYL1 SCYL2 SCYL2P1 SCYL3
SDAD1 SDAD1P1 SDC1 SDC2 SDC3 SDC4 SDCBP SDCBP2 SDCBP2-AS1 SDCBP2P1 SDCCAG8 SDE2 SDF2 SDF2L1 SDF4 SDHA SDHAF1 SDHAF2 SDHAF3 SDHAP1 SDHAP2 SDHAP3 SDHAP4 SDHB SDHC
SDHD SDK1 SDK1-AS1 SDK2 SDR16C5 SDR39U1 SDR42E1 SDR42E1P5 SDS SDSL SEC11A SEC11C SEC13 SEC14L1 SEC14L2 SEC14L3 SEC14L4 SEC14L5 SEC14L6 SEC16A SEC1P SEC22A SEC22B SEC22C SEC23A
SEC23A-AS1 SEC23B SEC23IP SEC24A SEC24B SEC24B-AS1 SEC24C SEC24D SEC31A SEC31B SEC61A1 SEC61A2 SEC61B SEC61G SEC61G-DT SEC62 SEC63 SECISBP2 SECISBP2L SECTM1 SEH1L SEL1L SEL1L2 SEL1L3 SELENBP1
SELENOF SELENOH SELENOI SELENOK SELENOM SELENON SELENOO SELENOOLP SELENOP SELENOS SELENOT SELENOV SELENOW SELL SELPLG SEM1 SEMA3A SEMA3B SEMA3C SEMA3D SEMA3E SEMA3F SEMA3F-AS1 SEMA3G SEMA4A
SEMA4B SEMA4C SEMA4D SEMA4F SEMA4G SEMA5A SEMA5B SEMA6A SEMA6A-AS1 SEMA6A-AS2 SEMA6B SEMA6C SEMA6D SEMA7A SENCR SENP1 SENP2 SENP3 SENP5 SENP6 SENP7 SENP8 SEPHS1 SEPHS1P6 SEPSECS
SEPTIN1 SEPTIN10 SEPTIN11 SEPTIN12 SEPTIN2 SEPTIN3 SEPTIN4 SEPTIN4-AS1 SEPTIN5 SEPTIN6 SEPTIN7 SEPTIN7-DT SEPTIN7P11 SEPTIN7P13 SEPTIN7P2 SEPTIN7P6 SEPTIN7P9 SEPTIN8 SEPTIN9 SEPTIN9-DT SERAC1 SERBP1 SERF2 SERGEF SERHL
SERHL2 SERINC1 SERINC2 SERINC3 SERINC4 SERINC5 SERP1 SERP2 SERPINA1 SERPINA10 SERPINA11 SERPINA13P SERPINA2 SERPINA5 SERPINB1 SERPINB10 SERPINB2 SERPINB5 SERPINB6 SERPINB8 SERPINB9 SERPINC1 SERPINE1 SERPINE2 SERPINF1
SERPINF2 SERPING1 SERPINH1 SERPINI1 SERTAD1 SERTAD2 SERTAD3 SERTAD3-AS1 SERTAD4 SERTM1 SERTM2 SESN1 SESN2 SESN3 SESTD1 SET SETBP1 SETBP1-DT SETD1A SETD1B SETD2 SETD3 SETD4 SETD5 SETD6
SETD9 SETDB1 SETDB2 SETMAR SETP11 SETX SEZ6 SEZ6L SEZ6L2 SF1 SF3A1 SF3A2 SF3A3 SF3B1 SF3B2 SF3B3 SF3B4 SF3B5 SF3B6 SFI1 SFMBT1 SFMBT2 SFPQ SFR1 SFRP1
SFRP2 SFRP4 SFRP5 SFSWAP SFT2D1 SFT2D2 SFT2D3 SFTA1P SFTA2 SFTA3 SFTPA1 SFTPB SFTPC SFTPD SFXN1 SFXN2 SFXN3 SFXN4 SFXN5 SGCA SGCB SGCD SGCE SGF29 SGIP1
SGK1 SGK2 SGK3 SGMS1 SGMS2 SGO1 SGO2 SGPL1 SGPP1 SGPP2 SGSH SGSM1 SGSM2 SGSM3 SGTA SGTB SH2B1 SH2B2 SH2B3 SH2D1A SH2D1B SH2D2A SH2D3A SH2D3C SH2D4A
SH2D4B SH2D5 SH2D6 SH2D7 SH3BGR SH3BGRL SH3BGRL2 SH3BGRL3 SH3BP1 SH3BP2 SH3BP4 SH3BP5 SH3BP5-AS1 SH3BP5L SH3D19 SH3GL1 SH3GL2 SH3GL3 SH3GLB1 SH3GLB2 SH3KBP1 SH3PXD2A SH3PXD2A-AS1 SH3PXD2B SH3RF1
SH3RF2 SH3RF3 SH3TC1 SH3TC2 SH3TC2-DT SH3YL1 SHANK1 SHANK2 SHANK2-AS1 SHARPIN SHB SHBG SHC1 SHC2 SHC3 SHC4 SHCBP1 SHCBP1L SHD SHE SHF SHFL SHH SHISA2 SHISA3
SHISA4 SHISA5 SHISA6 SHISA7 SHISA8 SHISA9 SHISAL1 SHISAL2A SHISAL2B SHKBP1 SHLD1 SHLD2 SHLD2P1 SHLD3 SHMT1 SHMT2 SHOC1 SHOC2 SHOX2 SHPK SHPRH SHQ1 SHROOM1 SHROOM2 SHROOM3
SHROOM4 SHTN1 SIAE SIAH1 SIAH2 SIDT1 SIDT2 SIGIRR SIGLEC1 SIGLEC10 SIGLEC11 SIGLEC12 SIGLEC14 SIGLEC15 SIGLEC16 SIGLEC17P SIGLEC5 SIGLEC6 SIGLEC7 SIGLEC8 SIGLEC9 SIGLECL1 SIGMAR1 SIK2 SIK3
SIKE1 SIL1 SIM1 SIM2 SIMC1 SIN3A SIN3B SINHCAF SIPA1 SIPA1L1 SIPA1L1-AS1 SIPA1L2 SIPA1L3 SIRAL1 SIRAL2 SIRPA SIRPB1 SIRPB2 SIRPB3P SIRPG SIRT1 SIRT2 SIRT3 SIRT4 SIRT5
SIRT6 SIRT7 SIT1 SIVA1 SIX1 SIX2 SIX3 SIX3-AS1 SIX4 SIX5 SKA1 SKA2 SKA3 SKAP1 SKAP1-AS2 SKAP2 SKI SKIC2 SKIC3 SKIC8 SKIDA1 SKIL SKOR1 SKOR1-AS1 SKOR2
SKP1 SKP2 SLA SLA2 SLAIN1 SLAIN2 SLAMF1 SLAMF6 SLAMF7 SLAMF8 SLAMF9 SLBP SLC10A3 SLC10A4 SLC10A7 SLC11A1 SLC11A2 SLC12A1 SLC12A2 SLC12A2-DT SLC12A3 SLC12A4 SLC12A5 SLC12A5-AS1 SLC12A6
SLC12A7 SLC12A8 SLC12A9 SLC12A9-AS1 SLC13A3 SLC13A4 SLC13A5 SLC14A1 SLC15A1 SLC15A2 SLC15A3 SLC15A4 SLC16A1 SLC16A10 SLC16A11 SLC16A12 SLC16A13 SLC16A14 SLC16A14P1 SLC16A2 SLC16A3 SLC16A5 SLC16A6 SLC16A7 SLC16A8
SLC16A9 SLC17A3 SLC17A5 SLC17A6 SLC17A7 SLC17A8 SLC17A9 SLC18A1 SLC18A2 SLC18A2-AS1 SLC18A3 SLC18B1 SLC19A1 SLC19A2 SLC19A3 SLC1A1 SLC1A2 SLC1A2-AS1 SLC1A2-AS2 SLC1A3 SLC1A3-AS1 SLC1A4 SLC1A5 SLC1A6 SLC1A7
SLC20A1 SLC20A2 SLC22A1 SLC22A11 SLC22A12 SLC22A13 SLC22A14 SLC22A15 SLC22A16 SLC22A17 SLC22A2 SLC22A20P SLC22A23 SLC22A3 SLC22A31 SLC22A4 SLC22A5 SLC22A6 SLC22A8 SLC23A1 SLC23A2 SLC23A3 SLC24A1 SLC24A3 SLC24A4
SLC24A5 SLC25A1 SLC25A10 SLC25A11 SLC25A12 SLC25A13 SLC25A14 SLC25A15 SLC25A16 SLC25A17 SLC25A18 SLC25A19 SLC25A1P5 SLC25A2 SLC25A20 SLC25A21 SLC25A21-AS1 SLC25A22 SLC25A23 SLC25A24 SLC25A25 SLC25A26 SLC25A27 SLC25A28 SLC25A29
SLC25A3 SLC25A30 SLC25A31 SLC25A32 SLC25A33 SLC25A34 SLC25A35 SLC25A36 SLC25A37 SLC25A38 SLC25A39 SLC25A39P2 SLC25A3P1 SLC25A4 SLC25A40 SLC25A41 SLC25A42 SLC25A43 SLC25A44 SLC25A45 SLC25A46 SLC25A47 SLC25A48 SLC25A5 SLC25A5-AS1
SLC25A51 SLC25A51P4 SLC25A52 SLC25A53 SLC25A5P1 SLC25A5P5 SLC25A6 SLC25A6P3 SLC26A1 SLC26A10P SLC26A11 SLC26A2 SLC26A4 SLC26A5 SLC26A6 SLC26A7 SLC26A8 SLC26A9 SLC27A1 SLC27A2 SLC27A3 SLC27A4 SLC27A5 SLC27A6 SLC28A2
SLC28A2-AS1 SLC29A1 SLC29A2 SLC29A3 SLC29A4 SLC2A1 SLC2A1-DT SLC2A10 SLC2A11 SLC2A12 SLC2A13 SLC2A14 SLC2A3 SLC2A4 SLC2A4RG SLC2A5 SLC2A6 SLC2A8 SLC2A9 SLC2A9-AS1 SLC30A1 SLC30A10 SLC30A2 SLC30A3 SLC30A4
SLC30A5 SLC30A6 SLC30A6-DT SLC30A7 SLC30A8 SLC30A9 SLC31A1 SLC31A2 SLC32A1 SLC33A1 SLC33A2 SLC34A1 SLC34A2 SLC34A3 SLC35A1 SLC35A2 SLC35A3 SLC35A4 SLC35A5 SLC35B1 SLC35B2 SLC35B3 SLC35B4 SLC35C1 SLC35D1
SLC35D2 SLC35D3 SLC35D4 SLC35E1 SLC35E2B SLC35E3 SLC35E4 SLC35F1 SLC35F2 SLC35F3 SLC35F4 SLC35F5 SLC35F6 SLC35G1 SLC35G2 SLC35G3 SLC35G4 SLC35G5 SLC35G6 SLC35H1 SLC36A1 SLC36A2 SLC36A3 SLC36A4 SLC37A1
SLC37A2 SLC37A3 SLC37A4 SLC38A1 SLC38A10 SLC38A11 SLC38A12 SLC38A2 SLC38A2-AS1 SLC38A3 SLC38A4 SLC38A4-AS1 SLC38A5 SLC38A6 SLC38A7 SLC38A8 SLC38A9 SLC39A1 SLC39A10 SLC39A11 SLC39A12 SLC39A13 SLC39A13-AS1 SLC39A14 SLC39A3
SLC39A4 SLC39A5 SLC39A6 SLC39A7 SLC39A8 SLC39A9 SLC3A2 SLC40A1 SLC41A1 SLC41A2 SLC41A3 SLC41A3-AS1 SLC43A1 SLC43A2 SLC43A3 SLC44A1 SLC44A2 SLC44A3 SLC44A3-AS1 SLC44A4 SLC45A1 SLC45A2 SLC45A3 SLC45A4 SLC45A4-AS1
SLC46A1 SLC46A2 SLC46A3 SLC47A1 SLC47A1P1 SLC47A2 SLC48A1 SLC49A3 SLC49A4 SLC4A1 SLC4A10 SLC4A11 SLC4A1AP SLC4A2 SLC4A3 SLC4A4 SLC4A5 SLC4A7 SLC4A8 SLC4A8-AS1 SLC50A1 SLC51A SLC52A1 SLC52A2 SLC52A3
SLC5A1 SLC5A10 SLC5A11 SLC5A2 SLC5A3 SLC5A4-AS1 SLC5A5 SLC5A6 SLC5A7 SLC5A9 SLC60A1 SLC60A2 SLC60A2-DT SLC61A1 SLC66A1 SLC66A1LP SLC66A2 SLC66A2P1 SLC66A3 SLC67A1 SLC67A1-AS SLC67A2 SLC68A1 SLC6A1 SLC6A1-AS1
SLC6A11 SLC6A12 SLC6A12-AS1 SLC6A13 SLC6A15 SLC6A16 SLC6A17 SLC6A19 SLC6A2 SLC6A20 SLC6A3 SLC6A4 SLC6A6 SLC6A7 SLC6A8 SLC6A9 SLC71A1 SLC71A2 SLC71A3P SLC75A1 SLC7A1 SLC7A10 SLC7A11 SLC7A11-AS1 SLC7A14
SLC7A2 SLC7A2-IT1 SLC7A3 SLC7A5 SLC7A5-AS1 SLC7A5P1 SLC7A6 SLC7A6OS SLC7A7 SLC7A8 SLC7A9 SLC8A1 SLC8A2 SLC8A3 SLC8B1 SLC9A1 SLC9A2 SLC9A3 SLC9A3-OT1 SLC9A3P2 SLC9A3P3 SLC9A4 SLC9A5 SLC9A6 SLC9A7
SLC9A7P1 SLC9A8 SLC9A9 SLC9B1 SLC9B2 SLC9C1 SLC9C2 SLC9D1 SLCO1A2 SLCO1B3 SLCO1B3-SLCO1B7 SLCO2A1 SLCO2B1 SLCO3A1 SLCO4A1 SLCO4A1-AS1 SLCO4C1 SLCO5A1 SLCO5A1-AS1 SLCO6A1 SLEAR SLED1 SLF1 SLF2 SLFN11
SLFN12 SLFN12L SLFN13 SLFN5 SLFNL1 SLFNL1-AS1 SLIRP SLIRP-OT1 SLIT1 SLIT2 SLIT3 SLITRK2 SLITRK3 SLITRK4 SLITRK5 SLK SLMAP SLPI SLTM SLU7 SLURP1 SLX4 SLX4IP SLX9 SMAD1
SMAD1-AS2 SMAD2 SMAD3 SMAD3-AS1 SMAD4 SMAD5 SMAD6 SMAD7 SMAD9 SMAGP SMAP1 SMAP2 SMARCA1 SMARCA2 SMARCA4 SMARCA5 SMARCAD1 SMARCAD1-DT SMARCAL1 SMARCB1 SMARCC1 SMARCC2 SMARCD1 SMARCD2 SMARCD3
SMARCE1 SMARCE1P3 SMARCE1P5 SMASR SMBD1P SMC1A SMC1B SMC2 SMC3 SMC4 SMC5 SMC6 SMCHD1 SMCO2 SMCO4 SMCR8 SMDT1 SMG1 SMG1P1 SMG1P3 SMG1P4 SMG1P5 SMG5 SMG6 SMG7
SMG7-AS1 SMG8 SMG9 SMIM1 SMIM10 SMIM10L1 SMIM10L2A SMIM10L2B SMIM12 SMIM13 SMIM14 SMIM14-DT SMIM15 SMIM15P2 SMIM17 SMIM19 SMIM2-AS1 SMIM20 SMIM22 SMIM23 SMIM24 SMIM26 SMIM28 SMIM29 SMIM29-AS1
SMIM3 SMIM30 SMIM35 SMIM36 SMIM43 SMIM45 SMIM47 SMIM5 SMIM7 SMIM9 SMKR1 SMN2 SMNDC1 SMO SMOC1 SMOC2 SMOX SMPD1 SMPD2 SMPD3 SMPD4 SMPD4BP SMPD4P1 SMPDL3A SMPDL3B
SMS SMTN SMTNL2 SMU1 SMUG1 SMURF1 SMURF2 SMYD1 SMYD2 SMYD3 SMYD4 SMYD5 SNAI1 SNAI2 SNAI3 SNAI3-AS1 SNAP23 SNAP23P1 SNAP25 SNAP25-AS1 SNAP29 SNAP47 SNAP91 SNAPC1 SNAPC2
SNAPC3 SNAPC4 SNAPC5 SNAPC5P1 SNAPIN SNCA SNCA-AS1 SNCAIP SNCB SNCG SND1 SND1-IT1 SNED1 SNF8 SNHG1 SNHG10 SNHG11 SNHG12 SNHG15 SNHG16 SNHG17 SNHG18 SNHG19 SNHG20 SNHG21
SNHG25 SNHG26 SNHG28 SNHG29 SNHG3 SNHG31 SNHG32 SNHG33 SNHG4 SNHG5 SNHG7 SNHG8 SNIP1 SNN SNORA1 SNORA10 SNORA11B SNORA13 SNORA14B SNORA16A SNORA16B SNORA17A SNORA17B SNORA18 SNORA1B
SNORA21 SNORA21B SNORA22 SNORA24 SNORA24B SNORA26 SNORA27 SNORA28 SNORA29 SNORA2A SNORA2B SNORA2C SNORA30 SNORA31 SNORA31B SNORA32 SNORA33 SNORA37 SNORA38 SNORA3A SNORA4 SNORA40 SNORA44 SNORA47 SNORA48
SNORA50B SNORA50C SNORA51 SNORA53 SNORA55 SNORA57 SNORA59A SNORA5A SNORA6 SNORA61 SNORA63 SNORA63B SNORA64 SNORA67 SNORA68B SNORA69 SNORA70 SNORA70E SNORA70G SNORA71A SNORA71D SNORA71E SNORA73 SNORA73A SNORA73B
SNORA74D SNORA75 SNORA78 SNORA79 SNORA79B SNORA7A SNORA8 SNORA80A SNORA80B SNORA80E SNORA81 SNORA84 SNORA9 SNORA9B SNORC SNORD10 SNORD100 SNORD101 SNORD102 SNORD104 SNORD105 SNORD108 SNORD11 SNORD110 SNORD111
SNORD112 SNORD113-1 SNORD115-1 SNORD115-11 SNORD115-14 SNORD115-15 SNORD115-20 SNORD115-27 SNORD115-32 SNORD115-33 SNORD115-37 SNORD115-38 SNORD115-41 SNORD115-42 SNORD115-7 SNORD116-1 SNORD118 SNORD12 SNORD127 SNORD12B SNORD12C SNORD13 SNORD13P3 SNORD14 SNORD14C
SNORD14D SNORD14E SNORD15A SNORD16 SNORD17 SNORD18A SNORD18B SNORD19B SNORD1A SNORD1B SNORD1C SNORD2 SNORD20 SNORD21 SNORD22 SNORD23 SNORD24 SNORD25 SNORD26 SNORD27 SNORD28 SNORD29 SNORD30 SNORD32A SNORD33
SNORD34 SNORD35A SNORD35B SNORD36B SNORD37 SNORD38A SNORD3D SNORD3J SNORD3P1 SNORD41 SNORD42A SNORD42B SNORD43 SNORD45A SNORD45C SNORD46 SNORD48 SNORD49A SNORD4A SNORD5 SNORD50B SNORD52 SNORD54 SNORD55 SNORD56
SNORD56B SNORD57 SNORD58A SNORD58B SNORD59A SNORD6 SNORD60 SNORD61 SNORD62A SNORD63 SNORD66 SNORD70 SNORD73B SNORD82 SNORD83A SNORD83B SNORD84 SNORD86 SNORD87 SNORD88A SNORD88B SNORD88C SNORD89 SNORD93 SNORD94
SNORD95 SNORD96A SNORD97 SNORD99 SNPH SNRK SNRNP200 SNRNP25 SNRNP27 SNRNP35 SNRNP40 SNRNP48 SNRNP70 SNRPA SNRPA1 SNRPA1-DT SNRPB SNRPB2 SNRPBP1 SNRPC SNRPD1 SNRPD2 SNRPD3 SNRPE SNRPF
SNRPF-DT SNRPG SNRPN SNTA1 SNTB1 SNTB2 SNTG1 SNTG2 SNTG2-AS1 SNU13 SNUPN SNURF SNW1 SNX1 SNX10 SNX10-AS1 SNX11 SNX12 SNX13 SNX14 SNX15 SNX16 SNX17 SNX18 SNX18P2
SNX18P27 SNX19 SNX2 SNX20 SNX21 SNX22 SNX24 SNX25 SNX25P1 SNX27 SNX29 SNX29P2 SNX2P1 SNX3 SNX30 SNX30-DT SNX31 SNX32 SNX33 SNX4 SNX5 SNX6 SNX7 SNX8 SNX9
SNX9-AS1 SOAT1 SOAT2 SOBP SOCS1 SOCS2 SOCS2-AS1 SOCS3 SOCS3-DT SOCS4 SOCS5 SOCS5P3 SOCS5P5 SOCS6 SOCS7 SOD1 SOD2 SOD3 SOHLH1 SOHLH2 SON SORBS1 SORBS2 SORBS2-AS1 SORBS3
SORCS1 SORCS2 SORCS3 SORD SORD2P SORL1 SORL1-AS1 SORT1 SOS1 SOS2 SOST SOWAHA SOWAHB SOWAHC SOWAHD SOX1 SOX1-OT SOX10 SOX11 SOX12 SOX13 SOX15 SOX17 SOX18 SOX2
SOX2-OT SOX21 SOX21-AS1 SOX3 SOX30 SOX5 SOX6 SOX7 SOX7-AS1 SOX8 SOX9 SOX9-AS1 SP1 SP100 SP110 SP140 SP140L SP2 SP3 SP4 SP5 SP6 SP7 SP8 SP9
SPA17 SPAAR SPACA1 SPACA3 SPACA4 SPACA5 SPACA6 SPACA6-AS1 SPACA7 SPACA7BP SPACA9 SPAG1 SPAG16 SPAG17 SPAG4 SPAG5 SPAG6 SPAG7 SPAG8 SPAG9 SPAM1 SPARC SPART SPART-AS1 SPAST
SPATA1 SPATA12 SPATA13 SPATA13-AS1 SPATA16 SPATA17 SPATA18 SPATA2 SPATA20 SPATA21 SPATA22 SPATA24 SPATA2L SPATA3 SPATA3-AS1 SPATA31G1 SPATA32 SPATA33 SPATA4 SPATA41 SPATA6 SPATA6L SPATA7 SPATA8 SPATA8-AS1
SPATC1 SPATC1L SPATS1 SPATS2 SPATS2L SPC24 SPC25 SPCS1 SPCS2 SPCS3 SPCS3-AS1 SPDL1 SPDYA SPDYC SPDYE4 SPECC1 SPECC1-DT SPECC1L SPECC1L-ADORA2A SPEF1 SPEF2 SPEG SPEM1 SPEM2 SPEM3
SPEN SPEN-AS1 SPESP1 SPG11 SPG21 SPHAR SPHK1 SPHK2 SPHKAP SPI1 SPIB SPICE1 SPICP4 SPIDR SPIN1 SPIN2A SPIN2B SPIN2P1 SPIN3 SPIN4 SPINDOC SPINK2 SPINK4 SPINK9 SPINT1
SPINT1-AS1 SPINT2 SPIRE1 SPIRE2 SPMAP1 SPMAP2 SPMAP2L SPMIP1 SPMIP3 SPMIP4 SPMIP5 SPMIP6 SPMIP8 SPMIP9 SPN SPNS1 SPNS2 SPNS3 SPO11 SPOCD1 SPOCK1 SPOCK2 SPOCK3 SPON1 SPON2
SPOP SPOPL SPOUT1 SPP1 SPPL2A SPPL2B SPPL2C SPPL3 SPR SPRED1 SPRED2 SPRED3 SPRING1 SPRING1P3 SPRN SPRTN SPRY1 SPRY2 SPRY4 SPRYD3 SPRYD4 SPRYD7 SPSB1 SPSB3 SPSB4
SPTA1 SPTAN1 SPTB SPTBN1 SPTBN2 SPTBN4 SPTBN5 SPTLC1 SPTLC2 SPTLC3 SPTSSA SPTSSB SPTY2D1 SPX SQLE SQLE-DT SQOR SQSTM1 SRA1 SRBD1 SRC SRCAP SRCAP-AS1 SRCIN1 SRD5A1
SRD5A2 SRD5A3 SRD5A3-AS1 SREBF1 SREBF2 SREK1 SREK1IP1 SRF SRFBP1 SRGAP1 SRGAP2 SRGAP2B SRGAP2C SRGAP3 SRGN SRI SRL SRM SRMS SRP14 SRP14-DT SRP14P2 SRP19 SRP54 SRP68
SRP72 SRP72P2 SRP9 SRPK1 SRPK2 SRPK2P1 SRPK3 SRPRA SRPRB SRPX SRR SRRD SRRM1 SRRM2 SRRM2-AS1 SRRM3 SRRM4 SRRM5 SRRT SRSF1 SRSF10 SRSF11 SRSF12 SRSF2 SRSF3
SRSF4 SRSF5 SRSF6 SRSF7 SRSF8 SRSF8CP SRSF9 SRXN1 SS18 SS18L1 SS18L2 SSB SSBL5P SSBP1 SSBP2 SSBP3 SSBP3P5 SSBP4 SSC4D SSC5D SSH1 SSH2 SSH3 SSNA1 SSPN
SSPN-AS1 SSPOP SSR1 SSR2 SSR3 SSR4 SSR4P1 SSRP1 SSTR2 SSTR3 SSTR4 SSTR5 SSTR5-AS1 SSU72 SSU72-AS1 SSU72P1 SSUH2 SSX1 SSX2IP SSX5 ST13 ST13P12 ST13P17 ST13P19 ST13P4
ST14 ST18 ST20 ST20-MTHFS ST3GAL1 ST3GAL2 ST3GAL3 ST3GAL3-AS1 ST3GAL4 ST3GAL5 ST3GAL6 ST6GAL1 ST6GAL2 ST6GALNAC1 ST6GALNAC2 ST6GALNAC3 ST6GALNAC4 ST6GALNAC4P1 ST6GALNAC6 ST6GALNAC6-1 ST7-AS1 ST7-OT4 ST7L ST8SIA1 ST8SIA2
ST8SIA4 ST8SIA5 ST8SIA5-DT ST8SIA6 STAB1 STAB2 STAC STAC2 STAC3 STAG1 STAG1-DT STAG2 STAG3 STAG3L1 STAG3L3 STAG3L4 STAG3L5P STAM STAM-DT STAM2 STAMBP STAMBPL1 STAP1 STAP2 STAR
STARD10 STARD13 STARD3 STARD3NL STARD4 STARD4-AS1 STARD5 STARD6 STARD7 STARD8 STARD9 STAT1 STAT2 STAT3 STAT4 STAT4-AS1 STAT5A STAT5B STAT6 STAU1 STAU2 STAU2-AS1 STC1 STC2 STEAP1
STEAP2 STEAP2-AS1 STEAP3 STEAP4 STEEP1 STIL STIM1 STIM1-AS1 STIM2 STIM2-AS1 STIMATE STIMATE-MUSTN1 STING1 STIP1 STK10 STK11 STK11IP STK16 STK17A STK17B STK24 STK25 STK26 STK3 STK31
STK32A STK32B STK32C STK33 STK35 STK36 STK38 STK38L STK39 STK4 STK4-DT STK40 STKLD1 STMN1 STMN3 STMND1 STMP1 STN1 STOM STOML1 STOML2 STON1 STON1-GTF2A1L STON2 STOX1
STOX2 STPG1 STPG2 STPG3 STPG3-AS1 STPG4 STRA6 STRADA STRADB STRAP STRBP STRIP1 STRIP2 STRN STRN3 STRN4 STT3A STT3A-AS1 STT3B STUB1 STUB1-DT STUM STX10 STX11 STX12
STX16 STX16-NPEPL1 STX17 STX18 STX18-AS1 STX18P1 STX1A STX1B STX2 STX3 STX4 STX5 STX5-DT STX6 STX7 STX8 STXBP1 STXBP2 STXBP3 STXBP4 STXBP5 STXBP5-AS1 STXBP5L STXBP6 STYK1

Factor: KMT2A (lysine methyltransferase 2A)
